Gene set: TG(18:2(9Z,12Z)/20:4(5Z,8Z,11Z,14Z)/20:2n6)
Species: Homo sapiens
Database: Harmonizome dataset HMDB Metabolites of Enzymes
Link: http://www.hmdb.ca/metabolites/HMDB52683
Set type: metabolite
Association: protein-metabolite associations by manual literature curation
Measurement: association by literature curation

Genes (34):
SLC27A1, APOA1, CETP, CPT1B, CD36, LIPC, DGAT2, MOGAT3, P4HB, APOE, LIPF, CES1, MOGAT2, PNLIPRP1, PNLIPRP2, PNLIP, CPT1A, APOA5, APOC3, CPT2, DGAT1, MGLL, LIPE, MTTP, PNPLA3,
APOA4, LIPA, PLB1, CEL, PNPLA4, LPL, MOGAT1, LIPG, APOB
